GO0003105 negative regulation of glomerular filtration
Homo sapiens, miEAA, miRWalk GO mature

microRNAs (6):
hsa-let-7a-5p hsa-miR-148b-3p hsa-miR-17-5p hsa-miR-26b-5p hsa-miR-335-5p hsa-miR-877-3p
